Organism: Homo sapiens
Source: Harmonizome dataset PFOCR Pathway Figure Associations 2024
Set type: pathway
Association: protein-pathway associations extracted from figures in published literature
Measurement: association by literature curation

Genes (12):
- BMPR1A (bone morphogenetic protein receptor type 1A)
- TGFBR1 (transforming growth factor beta receptor 1)
- TGFBR2 (transforming growth factor beta receptor 2)
- SMAD5 (SMAD family member 5)
- ACVR2A (activin A receptor type 2A)
- SMAD1 (SMAD family member 1)
- SMAD9 (SMAD family member 9)
- BMP10 (bone morphogenetic protein 10)
- BMPR2 (bone morphogenetic protein receptor type 2)
- ACVR2B (activin A receptor type 2B)
- BMP2 (bone morphogenetic protein 2)
- BMP4 (bone morphogenetic protein 4)

Set: PMC11287639__F1
SMAD4 in the transforming growth factor-beta (TGFB) signalling pathway (Pathway Figure Optical Character Recognition, )
Study: PMC11287639
Link: https://pfocr.wikipathways.org/figures/PMC11287639__F1.html
